actin filament bundle retrograde transport
Candida albicans SC5314, Gene Ontology annotations

A process of actin filament bundle distribution that results in the arrangement of actin filament bundles from the periphery toward the interior of the cell.

Identifier: GO:0061573
Parent terms: is a actin filament bundle distribution
Aspect: biological process
Evidence codes: IEA electronic annotation

Genes annotated directly (1):
- MYO2 (myosin 2): acts upstream of or within, IEA
